UDP phosphatase activity
Nakaseomyces glabratus CBS 138, Gene Ontology annotations

Catalysis of the reaction: UDP + H2O = UMP + phosphate.

Identifier: GO:0045134
Synonyms: UDP phosphohydrolase activity; uridine-diphosphatase activity
Parent terms: is a nucleoside diphosphate phosphatase activity
Aspect: molecular function
Evidence codes: IEA electronic annotation

Genes annotated directly (1):
- CAGL0H09746g: enables, IEA
